# Pendred syndrome

Organism: Mus musculus
Source: Rat Genome Database disease ontology annotations
Evidence codes: IAGP association of genotype and phenotype; IMP mutant phenotype; ISO sequence orthology

A syndrome characterized by bilateral prelingual sensorineural hearing loss and euthyroid goiter and that has material basis in homozygous or compound heterozygous mutation in the SLC26A4 gene on chromosome 7q.

Genes annotated directly (6):
- Cldn9 (claudin 9): ISO from ClinVar PMID:30311386
- Diaph1 (diaphanous related formin 1): ISO from ClinVar PMID:30311386
- Foxi1 (forkhead box I1): IAGP from MouseDO; ISO from CTD; ISO from ClinVar PMID:25741868
- Kcnj10 (potassium inwardly-rectifying channel, subfamily J, member 10): ISO from CTD; ISO from ClinVar PMID:19289823
- Otof (otoferlin): ISO from ClinVar PMID:30311386
- Slc26a4 (solute carrier family 26, member 4): IAGP from MouseDO; IMP PMID:11152663; ISO from OMIM; 7 more

Identifier: DOID:0060744
Synonyms: autosomal recessive sensorineural hearing impairment and goiter; congenital hypothyroidism due to dyshormonogenesis, 2B; deafness with goiter; genetic defect in thyroid hormonogenesis 2B; Goiter-deafness syndrome; PDS
Parent terms: is a autosomal recessive disease; is a familial thyroid dyshormonogenesis; is a sensorineural hearing loss; is a nodular goiter; is a syndrome
